Gene list: PAK1
Species: Homo sapiens
Database: Harmonizome dataset Pathway Commons Protein-Protein Interactions
Description: p21 protein (Cdc42/Rac)-activated kinase 1. This gene encodes a family member of serine/threonine p21-activating kinases, known as PAK proteins. These proteins are critical effectors that link RhoGTPases to cytoskeleton reorganization and nuclear signaling, and they serve as targets for the small GTP binding proteins Cdc42 and Rac. This specific family member regulates cell motility and morphology. Alternatively spliced transcript variants encoding different isoforms have been found for this gene. [provided by RefSeq, Apr 2010] (NCBI Entrez Gene Database, 5058)
Link: http://www.ncbi.nlm.nih.gov/gene/5058
Set type: interacting protein
Association: protein-protein associations from low-throughput or high-throughput protein-protein interaction data
Measurement: association by data aggregation

Genes (695):
NUCLEOLIN DHX15 CCT3 CPSF1 SNRNP70 DPF2 SMARCA5 SEMA3A KALRN GNAZ KPNA2 FHOD1 TUBB1 MYNN GTF3C1 RAC3 SMARCD1 WIZ COPS3 UCHL5 HNRNPF IK ELF3 INTS13 PDGFRB
CCT5 CDK5R1 MRE11 MAP2K2 IPO5 SMCHD1 EXOC5 PUM2 RPS19 ETV6 SNRPD3 ZNF326 CHD7 ORC3 PPP2R1A HIP1R YWHAG EEF1A1 RPS3 POGZ H4C6 THOC1 SEC31B LYN BZW2
MED4 PICALM WDR5 EXOC7 GTPBP4 BMPR1B DSCAM DDX39B SQSTM1 CCT6A EHD4 SMN2 ACTA1 CIB1 HNRNPA2B1 PRPF8 HNRNPU RPS25 CHD4 SMC4 CDK11A FYN HTATSF1 PPM1F SMARCE1
NUP155 ITGB3BP PKLR MYLK DDX1 EIF4A1 EPPK1 HSP90B1 PGAM1 XRN2 CPSF3 GRAP2 SRSF2 EFNB2 MYO6 SRP19 RANGAP1 ZNF638 USP39 GTF3C2 HNRNPA3 HELLS SRRM1 IQGAP1 UPF2
AHNAK RBBP7 SF3A3 AP3B1 EIF3E GTF3C3 PCBP1 NIPBL BAZ1A ILK SMARCA2 CHEK1 RPS6KA4 LRRC47 NCAPD2 CDK9 JUP SPEN MBP HSPD1 INTS12 LIMK1 RACGAP1 POLE PARVB
PRPF40A NSUN5 NACC1 CDC5L EIF2S3 DHX9 MYL9 MAPK14 DNAJC13 DRG1 G3BP2 THOC2 DDX19B RPL22 KIF2C MAP2K7 EIF3L TUFM NELFCD NCF2 RFC5 NELFB RPL27A CCT8 EXOC2
OXSR1 LAT PCF11 SUGT1 AURKA RPL13 CPLANE1 RNF2 BCL7C CAPZA1 SF3B3 SEPTIN9 SORBS2 GTF3C4 CTNNA1 LRRK2 CAND1 RIF1 SEC23B PTBP1 RAD50 CUL1 CRIPAK CSNK2A1 ACTBL2
DDX3X TUBB4B PSMC3 DSP RBM4 RPS18 MAGED2 PRKDC DDX42 RUVBL1 EGFR HNRNPAB PLCG2 RPL36 MBD3 LIMS1 APBB1IP ARID1A BABAM1 FERMT1 MLH1 EIF3I ACTR2 NUP37 CDH5
CHD1L EFNB1 CCT4 EFNB3 ETF1 DCTN2 CDK12 POLR2A GATAD2A USP48 PDLIM7 PLCG1 STK11 PSMD11 YES1 CTNND1 SRSF1 METTL13 PTK2 MYH9 SRRM2 SUPV3L1 TUBA4A TIAL1 BZW1
CTNNB1 KDM1A U2SURP PRKAG1 HSP90AB1 EIF4G2 EXOC3 CDC16 NF2 PLXNA3 WDR18 EIF3H CHD3 SRSF7 HBS1L TCP1 HNRNPA0 TRUB1 COL1A1 PARVA RAC1 SHC1 SNRNP40 DIAPH1 YWHAZ
FOXL2 SMARCC1 FIP1L1 CCNT1 DDX17 ZNF83 SRP68 EXOSC10 BRD8 SF3B1 HNRNPM BLM ACTR1A PSMC5 MAP2K6 MAP2K1 HNRNPC CKAP5 MAP2K3 ROCK2 ABCF1 DIDO1 EXOC4 LCP2 U2AF2
PGM1 TUBB CPSF7 CSK GATAD2B CDC27 ARHGEF7 SF3B2 NR2C2 RAD18 RBM14 BRIX1 JAK2 FANCI RPS14 NDC80 EIF2S1 TAF9 DIAPH3 SCYL2 PRKG1 TGFBR1 MYL12A DEPDC7 POLD1
TSG101 SPTAN1 RPS6KB2 EIF5B PNN DDX46 TWF1 COPG1 SMC1A CDK5 MORF4L2 SRGAP2 ACTG2 ILF2 SMC3 TBCB NCK2 COPB1 ACTA2 RHOQ NCOR1 FUS PSMD13 AFG2B NFIC
CDK1 DNM2 KTI12 OLA1 EIF4A3 CCNB1 BUB1B RFC4 MSH2 PPP2R1B TUBG1 GIT1 MAP2K4 ILF3 CNOT1 PFKM TBL1XR1 PAK4 TGFBR2 PARP4 HGS RPL19 NONO SOS1 SMAD1
LRRC40 YBX3 CPSF2 AKT1 MORF4L1 KIF4A PSMC1 CCT2 PXN AP1B1 COPS6 BAD HNRNPA1 VIM GULP1 EPHB6 CSE1L NOLC1 U2AF1 RPL4 SRC RING1 BCAS2 SNW1 NBN
CTTN ZNF418 ABCF3 CDK19 RTCB RBM17 ERBB2 HSP90AA1 PSMC6 DNAJA1 SNRPB2 EFTUD2 ARCN1 RBM10 ATRX TUBB3 DMAP1 PSMD12 CDKN2AIP PKN2 KPNB1 NUP153 PRPF6 TRIP13 ARFGEF2
CHORDC1 TUBGCP2 THRAP3 SYNCRIP CPNE3 PWP1 WAPL RPL8 RFC2 FLNA GNA14 ENAH ARPC1B GCN1 RPL31 EPHB1 RUVBL2 PLEC ZNF823 GRB2 PAK2 GTF2I SMAD2 KIF21A RBM39
PSMD1 SMARCC2 ACTL6A RBBP5 PUF60 ZC3H7A PRKCD AURKB SRSF3 KIF27 STMN1 BCLAF1 TARDBP PHGDH ZBTB18 SRP54 PFKP SRSF5 VRK1 TGM2 SFPQ PDCD6IP AQR GEMIN4 HSPA5
TRIO CPSF4 LMNA DDX19A BUB1 RAF1 XPO6 SMC2 RPLP0 WDR33 SEPTIN7 PLXNA2 RANBP2 UBL4A MAPK9 MSH6 NR2F6 HDAC2 POLR2E HNRNPR CTBP1 COPS5 APP TUBA3E TTK
CAPG BRAF HDLBP ARF5 PURA VAV2 RFC3 FXR1 NCF1 EHD1 SPTBN1 STAG1 NCOR2 DYRK1B CHERP EPHB4 COPG2 ORC2 PSMD2 NIBAN2 MDN1 RPL7A RAC2 CDK3 RAE1
ACTB EPHB2 EEFSEC ARAP1 MAP3K1 GIT2 CDC42 EXOC1 INTS1 ARHGEF6 DDX39A NRP1 SEH1L FRS2 TMPO SMURF1 SNUPN SF3A1 PPP1CA HNRNPK NCAPG RBM15 ARHGEF2 RPL23A BTAF1
GNB1 FYTTD1 ARF4 MLKL STMN4 DOCK2 SHROOM3 FOXO1 MYO15B HDAC1 PLXNA4 HSPA8 RIOK1 EIF2S2 CSNK2A2 VAV3 ADNP RALY RPL12 MAD1L1 ACTG1 PELP1 RPL3 API5 SND1
AFG2A EBNA1BP2 SH3KBP1 TRIP12 KIFBP SMAD4 RBM45 MVP COPB2 ARHGDIA TOX4 ELAVL1 HNRNPH1 SMARCAD1 EPHB3 KHDRBS1 HSPB1 UBE2Q1 DOCK1 ABI3 CDK11B ARHGEF1 YTHDC2 DDX21 SF3B4
CASP1 PABPN1 TAOK1 RCOR1 CDC23 PDGFB SYN1 DYNLL2 PLRG1 HSPA12A ATG5 MTA2 NUF2 IPO9 POLR1C ACIN1 CHD8 PABPC1 FUBP1 GSDME ANXA7 ANAPC1 LDLRAP1 PDPK1 FBXO28
SMARCB1 PSMD3 VASP ATM SRP72 SYMPK ACTC1 PKP3 BMX NR2F2 UBA5 PSMC2 VAV1 CDC73 KIF11 HNRNPD RAD21 KMT2D FEN1 PRPF19 HIRA TLN1 DYNC1LI2 PAXIP1 EPS8L2
COPA DDX23 RBMX GSPT1 ANLN CSTF3 XRCC6 EXOSC6 IKBKE ESR1 RHOJ DHX8 UBE2N H3C2 MAPK10 FES DNM1L INTS3 EIF3G NCK1 DDX5 LUC7L2 UBC SART1 PLXNA1
FASN YY1 UBE2M ACVR1 DCTN1 PAK1IP1 VPS33B PCBP2 TUBGCP3 SRSF6 SETX RHOU BUB3 LRWD1 DDX41 PA2G4 PBRM1 ATR MAPK8 DYNLL1 UNC45A SRSF11 DYNC1H1 UPF1 PSMC4
HLTF NCAPH MATR3 CCT7 SNAI1 PLK1 TRIM28 SHOC2 TRAP1 BAIAP2 CLP1 TAF12 KPNA1 MAPK1 PIK3R4 ROCK1 NSF MAPK11 NUDC SNRNP200
